Organism: Homo sapiens
Source: Harmonizome dataset GeneRIF Biological Term Annotations
Set type: biological term
Association: gene-biological term associations from literature-supported statements describing functions of genes
Measurement: association by literature curation

Genes (519):
FCGR2A, TLR2, HOPX, AKT1, IRF8, SOD2, STRA13, HPGD, CXCL14, TARBP1, CAMK2N2, BCL2, CAPZA1, TEKT2, HBFQTL2, HYAL1, MIR499A, LEP, HP, BST2, CCL20, CD47, IGF1, LGALS3, NTN1,
PSEN2, SCN1A, APOA1, NFKB1, AKR1B15, LRP8, SPINK9, NLRP10, GAS6, MIR155, PROCR, GBP1, NLRP3, DNASE1, CASP3, IL7, RUNX1, APOE, FASLG, SOCS3, TLR4, GAL3ST2, PIK3R6, P2RY12, PLGRKT,
MAPT, CXCL1, BRAF, VWF, ALOX12, CD244, TRB, ATG3, SPPL3, PLAU, MYB, BARHL1, THBS1, CTSB, DYRK1A, MMP7, FBN2, WIF1, HMGB1, PPARGC1A, CST2, PDCD1, DKK1, BRD3, IL6,
ARSA, ACE2, HSD11B1, IL17A, ZFP28, HSD17B7, HMGB2, PTGS2, PLA2G4A, CYP8B1, ACP3, CCM2, VSIG4, LTB4R, RIPOR2, AGTRAP, BSPH1, IL1B, RB1CC1, NUCB2, NR2C2, IL1R1, ALOXE3, USP17L2, DEFB4A,
CFTR, HTR2B, SSTR4, ACKR3, RAC1, ALX4, FGD5, DAZL, CATSPER1, CSF1, DAXX, BMI1, NKX2-8, LMNB1, IFNB1, IL15RA, BSG, CXCR3, TFPI2, IL17F, HLA-G, FGF10, NEWENTRY, TRIM63, CD80,
PARP1, CSF2, CRB1, SYNE1, CSF3R, IFNA1, DGAT1, F8, ATG4B, KIT, KLLN, LDLR, CD28, LIPE, GLI2, PLCG1, PIK3CA, ART4, RYR3, APOBEC3C, SUMO1, MAP2K7, ELN, SFTPA1, SCN5A,
TEK, EFNB2, CORIN, STX11, ICOSLG, RNASEL, CD38, PRKN, LGALS1, CD274, MYBPC3, IL24, HMOX1, LTA, RLN2, E2F1, APLP2, AD10, TP53, ANO1, ABCD1, CD40LG, TNFRSF11B, MDM2, ID4,
RHOH, SLC11A2, TNF, OSM, RARA, TNFSF13B, PDLIM7, POU5F1, HYAL3, SRC, ZDHHC17, INHBA, ITGB1, IL18, DIABLO, STAT3, IFNG, MCL1, SCARB2, PTGIS, PROS1, TNFSF12, TLR7, TLR9, TRD,
CHI3L1, ACSS2, BRCA1, PRTN3, ZP3, MIF, SOCS1, TXNIP, ANGPT2, OSMR, EIF2S1, ALDH1A1, CARD11, FLT3LG, FAS, HBB, HSPA1A, CCL11, CXCL12, NUAK1, LIN28B, ZAP70, TNFSF14, NRAS, C19orf33,
CLEC4E, ADIPOQ, ADAM10, TGFB1, JAK1, NF1, ERBB2, LPIN2, TYRO3, STAT5B, S100A9, IL15, ELANE, MAL2, CD4, TP63, EOMES, ITGA5, TFRC, CD37, CCR6, SLC34A2, ANPEP, ITGAM, MMP9,
SULT1E1, SEMA4D, KRAS, ABCB1, UHRF1, NPHS2, LPA, IL33, GRIN2B, DOT1L, CSAG2, SELENOH, JUN, SELE, TACSTD2, IFNAR1, CCL2, TGFA, F2RL3, PRF1, MIR34A, SCP2, PRDX5, PGR, PTF1A,
SCN3A, VCX, SIGLEC11, EGR1, LRTOMT, DNMT1, HEBP1, IL2, CLEC12A, MMP1, ACVR1, ZBTB42, CDK4, SHBG, ENPP2, GSK3B, SHH, F2R, CXCL2, ATXN7, CD46, IL18BP, HLA-A, HIC1, NRP1,
CD34, RET, TACR2, PTPN11, SOD1, MLLT10, RAG2, IFNA8, NR1H3, DKK3, SPANXB1, VCAM1, IRAK3, CDKN1A, HTR1B, PPARG, SOX2, ACTB, RAB27A, PYY, FTH1, ATRN, MUC1, H6PD, EHMT2,
IL13, HTT, IGF1R, ACVRL1, SP1, SELPLG, CTSL, PLCD3, IL13RA2, WWOX, F7, KLF2, GADD45B, ATG7, BMP10, PRNP, IL6ST, DEFB103B, MYC, MAPK14, GPR108, LGMN, ADRB3, HIF1A, CTNNB1,
EHMT1, MET, ABL1, XPO1, BRD2, PDGFRB, ARPC4, PITX3, AXL, CEACAM1, VEGFA, B2M, ABCG2, PTCH1, MEF2C, CRB2, MYD88, TREM1, WT1, IGDCC4, KMT2A, TGFBR1, IGFL1, TNFSF11, CD81,
LTB4R2, RSPO1, TBK1, BIRC5, PRKCQ, GZMB, SLC2A9, PDSS1, DLX2, BMP2, CRP, GP1BA, NCOA2, GDF1, GPR107, CXCR4, PLXNB1, MMP13, NR4A2, IL4, OPRM1, OLR1, LY96, TOP1, SCD5,
RBM6, STING1, TARDBP, BTG2, IGFLR1, FBXO32, EPHB4, SLC5A1, ELAVL4, NAA80, S100A7, ABCG1, STEAP2, CST1, PRKACB, IRF4, TPO, NUP98, JAM3, GART, TTR, ANTXR2, CCL3, TRIM5, OCLN,
VCY, HDAC6, TLR5, HOXD13, FLG, P2RX7, ANGPTL1, MAP3K8, KITLG, PML, RAD54L, DPP4, NOD1, SERPINF1, SIRT2, GHRL, FMR1, NGFR, ABCD2, CACNA1C, SLAMF1, FBN1, MRGPRX2, CREB1, AGTR2,
MUC16, PICALM, APP, S100A8, TRG, CCN2, C1QTNF3, SELP, TFAP2C, KLK1, ARHGEF1, PRKCA, MERTK, HGF, CDH1, IL10, TNFAIP6, HSPD1, TAS1R3, CD40, APEX1, RB1, TG, NR1H4, MECOM,
JAG1, TBX22, CCN1, FN1, PDSS2, BCL2L11, CACNA1D, TAS1R1, PTEN, LRPAP1, AFP, IL22, NOS2, DUSP1, APOBEC3G, MOG, CAMP, NR2C1, RHOG, IFRD1, NKX3-1, CTSV, AKR1B1, F10, FBLN1,
PROC, PSEN1, PDGFB, SAMHD1, WNT5A, HSP90B1, HABP2, IGFBP6, SFTPD, BMP7, CD59, PLA2G10, RRAD, TBX21, IFNAR2, CSTF2, BRD4, TLR3, ANGPT1

Gene set: murine
